# HP_NEONATAL_ASPHYXIA

Organism: Homo sapiens
Source: MSigDB 2026.2.Hs, Human Phenotype Ontology

Neonatal asphyxia. Respiratory failure in the newborn. [https://orcid.org/0000-0002-0736-9199]

Members (14):
- RNF168 (ring finger protein 168)
- PLPBP (pyridoxal phosphate binding protein)
- RYR1 (ryanodine receptor 1)
- DNM2 (dynamin 2)
- COG7 (component of oligomeric golgi complex 7)
- SHPK (sedoheptulokinase)
- BIN1 (bridging integrator 1)
- SLC27A4 (solute carrier family 27 member 4)
- GALK1 (galactokinase 1)
- MYF6 (myogenic factor 6)
- YWHAZ (tyrosine 3-monooxygenase/tryptophan 5-monooxygenase activation protein zeta)
- MTMR14 (myotubularin related protein 14)
- ALDH7A1 (aldehyde dehydrogenase 7 family member A1)
- HSD3B2 (hydroxy-delta-5-steroid dehydrogenase, 3 beta- and steroid delta-isomerase 2)

Exact source: HP:0012768
